PAX1 (paired box 1)
Homo sapiens, ChEA3, ARCHS4 co-expression library

Content: the 300 genes whose expression follows the factor's most closely across public RNA-seq samples

Co-expressed genes (300):
PRSS16 CCL25 ZBED10P PTH TBATA FOXN1 PAX9 GCM2 KCNJ16 PSMB11 DMRT2 CASR SLC17A5 LRRC61 PLTP BSPRY INPP5J CALML3 KL SPOCK3 CHGA IPMK EPGN KIF13B RAPGEF5
EPB41L3 KREMEN2 PASK AMY1C ACSL3 CFB SLC46A2 CD109 AFAP1L2 ATP1B1 LGI2 COL6A6 MAFB RARRES2 SLC46A1 SIX1 CCL19 JAG2 CDC50B LRTM2 KCNIP3 PLAT CHRM4 FOXL2 AGGF1P6
TINF2 ZNF750 CISD1 PCSK6 NPTX1 SLIT3 EPHA1 ALDH4A1 GAS6 TBX1 KANSL1L EYA2 C20orf204 ZBTB45P2 TOMM20P3 MROH7 HLA-V SPATA17 PTHLH POU2AF1 USP17L9P MYO1D SLC36A1 C4B CCDC3
PTPN23 CTSV HCAR1 PPIAL4G ITGB6 HMGXB3 PRB2 KRT15 FMN2 USP17L23 PRB1 PRH2 TCN1 TEF SCN4B TBC1D1 BPIFA2 AMY1A ADGRF2P PDLIM1 ALCAM TMTC1 NUPR1 SLC31A2 FAM9A
IGSF9 REXO1L2P BTBD19 PRH1 RNF217 TBCD TP63 CDH1 NYNRIN ZNF664 FAM163A LTB4R PRR4 GADL1 GCNT1 EPN3 PALM3 VSTM4 CDSN GHRH MYLK3 LARGE2 ITGAV ZNF585B CDH24
ITGA2 BSNDP1 RAB42 GIGYF2 SYT12 RAB11FIP5 GREM2 CST5 PLA2G4F MLLT6 DSG2 RCAN1 FOXI1 MC2R LY75 SMR3B CHD3 GIPC3 COL27A1 EMILIN2 C4A SEPTIN7P2 LTBP3 CYP26B1 BORCS8
RAG1 TTC7B ANKRD20A19P NEFHP1 PDE10A CNOT12 CLEC1A WDR87 PRB4 PIK3R2 CCER1 ARHGEF12 ZBED2 TBC1D3F SGPP2 POU2F3 CLIP1 CLIC6 KREMEN1 PDP2 SYK CCDC125 AKR1B15 REXO1L1P PCDHAC1
LRP2 SPATA31E2P ATXN3 SPATA31D5P CAPS2 RGL3 SGK1 RBMS3 ZBTB4 CHRNA4 TBC1D3B OGDHL LRRC55 FBN3 NPIPB4 HOXB13 LAMB2 NFIC HTN3 ASCL3 GOLGA6L22 TARM1 FAR2P1 PACS1 TXNDC2
SUCLG2P4 SIAH3 SORCS2 PIK3R1 HTN1 PLEKHH3 SPATA32 KIAA1217 FOXE1 SREBF1 AMOTL1 RBM47 CCDC13 PRB3 FOXL2NB KCNJ6 GOLGA6D WTIP SCX ATP10B B4GALNT3 RALB MAST4 MYO3B TBC1D28
ATP6AP2 NUCB2 DDR1 SRRM5 FAM20A GUCY1B1 FBXO2 STEAP3 GOLGA6L10 GOLGA8F ALPK1 OSGIN2 TSC22D1 NBL1 C2CD2 SPATA31D3 GOLGA6L3P KRT32 SOWAHB OR7E122P GOLGA6L5P CCDC8 SPATA31D1 ABO SPATA31A3
SERINC2 PNMA8B ZNF670-ZNF695 HSPB8 ACOT11 SIX2 ROR2 ZC3H7B TLE5 PAPLN ADAM23 TJP2 NUCB1 CFAP69 TNP1 OXCT1 TMEM31 GOLGA6L6 FGF13 RAB17 HNRNPA1P54 GOLGA2P9 KCNC4 GATA3 SLC4A2
ESRRG NPC1 CLCNKA NBPF3 CMTM4 NTF4 FBXO15 PKP1 FOXO6 SPATA31C1 GOLGA6A CCDC122 GSTO2 USP17L11 CDC42BPG DNAH11 NEO1 PLCXD3 SHISA9 PIPSL STK33 FAM228B CMSS1 RASEF KIAA1328
